GO term: negative regulation of stem cell differentiation
Species: Caenorhabditis elegans
Database: Gene Ontology annotations
Description: Any process that stops, prevents or reduces the frequency, rate or extent of stem cell differentiation.
Identifier: GO:2000737
Parent terms: is a negative regulation of cell differentiation; is a regulation of stem cell differentiation
Regulates: negatively regulates stem cell differentiation
Aspect: biological process
Evidence codes: IGI genetic interaction; IMP mutant phenotype

Genes annotated directly (2):
- glp-1 (glp-1/Notch intracellular domain): involved in, IMP (occurs in germ line) PMID:26552888
- rnt-1 (Runt-related transcription factor rnt-1): involved in, IGI with bro-1 (occurs in seam cell; happens during WBls:0000107; happens during interphase) PMID:31740621
